Organism: Homo sapiens
Source: Alliance of Genome Resources disease annotations
Evidence codes: IAGP association of genotype and phenotype

Associated genes (1):
- CFAP206 (cilia and flagella associated protein 206): implicated, IAGP

Disease: spermatogenic failure 102
A spermatogenic failure characterized by male infertility due to oligoasthenoteratozoospermia with sperm in reduced concentration that are immotile due to multiple morphologic abnormalities of the flagella, including absent, short, coiled, and irregular-caliber flagella that has material basis in homozygous mutation in the CFAP206 gene on chromosome 6q15.
Identifier: DOID:0070731
Synonyms: SPGF102
Parent terms: is a autosomal recessive disease; is a spermatogenic failure
